# hsa-miR-3194-5p

Organism: Homo sapiens
Source: ENCORI (starBase), predicted sites supported by Argonaute CLIP-seq

Targets (788):
AACS, ABCA2, ABCB6, ABCC5, ABHD2, ABLIM1, AC011511.4, AC022384.1, AC037459.1, AC068946.2, AC093512.2, AC106886.5, AC132217.2, ACAP3, ACKR1, ACTG1, ACTR1A, ADAMTS4, ADO, ADPGK, AFAP1, AFF1, AGO1, AGO4, AGPAT3,
AHSA1, AKAP13, AKAP6, AKAP8, AKT2, AL139011.2, AL162417.1, AL358472.7, AL365205.1, AL591806.2, ALDH1L2, ALDOA, ALPK3, AMER1, AMOTL2, ANK2, ANK3, ANKFY1, ANKS1A, ANKS6, ANTXR1, ANTXR2, AP000295.1, AP1G1, AP2B1,
APEX2, APOD, ARAP3, AREL1, ARFRP1, ARG1, ARHGAP17, ARHGAP31, ARHGAP35, ARHGEF7, ARID4B, ARL5A, ARL5B, ARL8A, ARNT, ARPC2, ARPC4, ARPC4-TTLL3, ARPIN, ASAP1, ASB13, ASL, ASS1, ATG13, ATG5,
ATP11A, ATP1A2, ATP2A2, ATP6V0A1, ATPAF1, ATRNL1, B2M, B4GALT5, BACE1, BCAM, BCAR1, BCAT1, BCL2, BCL2L1, BCL2L11, BCL7B, BCL9L, BCR, BLCAP, BLTP2, BRD4, BRF1, BSN, BTBD3, BTBD7,
BTG2, C1orf116, C9orf72, CAB39, CACNA1E, CACUL1, CALCOCO2, CALM1, CAMK2D, CAMKK1, CAMKK2, CAPRIN1, CBFB, CBR1, CBX2, CBX5, CBX6, CCDC137, CCDC85C, CCDC97, CCN5, CCNL2, CCNT2, CCT7, CD200,
CD44, CD99, CDC25A, CDC42BPA, CDC50A, CDCP1, CDIPT, CDR2, CELF1, CEMIP2, CENPM, CEP97, CHCHD4, CHD4, CHD8, CHERP, CHGA, CHPF, CHST3, CIB1, CKAP4, CLCN5, CLCN6, CLDN1, CLMB,
CLSTN3, CMTM4, CNNM4, CNOT12, CNPPD1, CNST, COG1, COL18A1, COL6A1, CREB3, CREG1, CREM, CSF1, CSK, CSNK1D, CSRP2, CTDSPL, CTNNBIP1, CTPS2, CTSF, CTSZ, CUX1, CYB561, CYP26B1, CYTH3,
DAG1, DBF4B, DCAF12, DCAF15, DCAF8, DCTD, DCUN1D4, DDAH1, DGCR2, DGCR8, DGKD, DHX40, DICER1, DIPK2B, DLGAP4, DMBT1, DNAAF9, DNAJB6, DNAJC10, DNPEP, DOCK3, DPAGT1, DST, DUSP2, DUSP5,
DYNC1LI2, DYNLL2, DYNLRB1, DYNLT3, DYSF, EDARADD, EDIL3, EEIG1, EFNA5, EFNB2, EGLN2, EHD3, EIF1AD, EIF2S1, EIF4A1, EIF6, ELK4, EMILIN3, ENC1, EP400, EPB41L1, EPS8L2, ERC1, ERG, ERG28,
ERLIN1, ESPL1, ETS1, ETV3, EZH1, EZR, F11R, FAM168B, FAM193B, FAM219A, FAM219B, FAM53B, FAM53C, FAM78A, FBXO33, FBXO41, FBXW8, FECH, FEN1, FGFR1, FKBP1C, FKBP8, FLII, FLNA, FNBP1,
FOSL1, FOXK1, FURIN, FUT1, FZD6, G3BP2, G6PC3, GALNT10, GALNT11, GATM, GEMIN4, GFPT1, GGA2, GID4, GIGYF1, GINM1, GMPPB, GNA12, GNB2, GNS, GOLGA2, GOT2, GPATCH2L, GPRIN1, GRB10,
GRHPR, GRINA, GRK2, GRSF1, GTF3C1, GTPBP2, H3-3B, HECTD1, HECTD4, HEG1, HGH1, HIGD1A, HIPK2, HMMR, HMOX1, HNRNPA3, HNRNPU, HOXA7, HS6ST1, HSPD1, HSPG2, HTT, HYOU1, ICMT, IFNAR1,
IFNAR2, IFNGR2, IGF1R, IGF2, IGF2BP1, IGF2R, IGFBP4, IGFBP5, IHH, ILF3, IQSEC1, IRAK1, IRF1, ITGA2, ITPK1, ITPRIP, IVD, JADE2, JAZF1, JCAD, KCNK5, KCNN4, KCTD5, KDELR1, KDM3B,
KDM5A, KHDC4, KIAA0930, KIAA1549, KIDINS220, KIF3A, KLF16, KLF7, KMT2D, KMT5B, KPNB1, KREMEN1, KXD1, LAMB1, LAMP1, LAPTM5, LASP1, LAYN, LDB3, LIMCH1, LIN7C, LONP1, LONRF2, LRRC8A, LTBP2,
LTO1, LUZP1, LY6K, LYPD3, MAEA, MAML1, MAP3K11, MAP3K20, MARK3, MASP1, MAST4, MAT2A, MAVS, MBP, MCM2, MCRS1, MEAF6, METRN, MFN2, MGAT4A, MICAL3, MIDEAS, MKI67, MLEC, MLLT6,
MMP14, MMS19, MON1B, MPZL1, MRPL12, MRPL49, MRPS24, MSL1, MTA1, MTCL2, MTSS2, MXD4, MXRA7, MYBBP1A, MYO18A, MYO5A, MYO5C, MZF1, N4BP1, NACC1, NADK, NAGLU, NATD1, NCAPD2, NCAPH2,
NCDN, NDST1, NEK6, NEMP1, NF1, NF2, NFAT5, NFATC4, NFE2L1, NFIC, NHP2, NIBAN2, NINJ1, NMT1, NOC2L, NOL4L, NOL9, NOP16, NPAS2, NPLOC4, NPRL3, NPTX1, NR6A1, NRBP2, NRDE2,
NREP, NRP1, NRP2, NSD2, NT5C, NT5DC3, NUAK1, NUMBL, NUP188, OARD1, OAZ2, OGA, OGDH, OGFOD3, ORAI2, ORC2, ORC5, ORC6, OTUB1, OTUD3, OTUD7B, PABIR2, PAFAH1B1, PAFAH1B3, PAIP2B,
PAK2, PAM, PANK2, PAXBP1, PAXIP1, PBX3, PDGFRB, PDHB, PDK1, PDLIM2, PDLIM7, PDPK1, PDXK, PDZD2, PEDS1, PEDS1-UBE2V1, PELP1, PFKFB3, PGR, PHAF1, PHETA1, PHF13, PHF20, PHPT1, PIDD1,
PIEZO1, PIGG, PIK3C3, PIK3R3, PJA2, PKD1, PKDCC, PLAT, PLBD2, PLD6, PMM2, POFUT1, POLE, POR, PPARA, PPARGC1B, PPIL2, PPP1R12B, PPP1R16B, PPP2R1A, PPP2R3A, PPP3R1, PPP6R1, PPP6R2, PRDX2,
PRKAA1, PRKAA2, PRKCB, PRLR, PRMT2IP, PRPF40A, PRPS2, PSMB7, PSME3IP1, PTPN14, PTPN23, RAB22A, RAB27A, RAB4B-EGLN2, RAC2, RACK1, RAD9A, RADIL, RALGDS, RASGEF1B, RAVER1, RBFOX2, RBMX, RBMXL1, RBX1,
RCC1L, RCE1, RELA, RFC2, RFFL, RFLNB, RFWD3, RGL1, RGP1, RHBDD1, RHNO1, RHOBTB3, RHOC, RIMS3, RNASET2, RNF11, RNF144B, RNF169, RNF20, RNF213, RNF216, RNF217, RNF44, RORB, RORC,
RPL23A, RPL28, RPL8, RRM2, RRM2B, RRP1B, RSF1, RSKR, RSPH3, RSU1, RTL8C, RTTN, RUSC2, S1PR3, SAMD8, SCAMP2, SCAP, SCARA3, SCARB1, SCARB2, SCD, SCN4B, SDC1, SDF4, SEC22C,
SEC31A, SEC61A1, SELENOT, SEMA4D, SEMA5A, SENP2, SEPTIN11, SETD1B, SF1, SFMBT2, SFN, SFXN3, SFXN5, SH2B3, SH3BGRL3, SH3BP1, SH3PXD2A, SH3PXD2B, SHMT2, SIK2, SIK3, SIKE1, SINHCAF, SLBP, SLC1A4,
SLC23A2, SLC25A26, SLC30A1, SLC35B2, SLC38A12, SLC39A1, SLC39A13, SLC46A1, SLC6A11, SLC7A1, SLC7A2, SLIT1, SLK, SMAD2, SMC1A, SMG1, SMG5, SMO, SMPD4, SNAPC3, SNTA1, SNX11, SNX17, SNX8, SOAT1,
SORBS3, SORT1, SOS1, SOX12, SOX4, SP1, SPATA2, SPECC1L, SPECC1L-ADORA2A, SPIRE1, SPOCD1, SPOP, SPTLC2, SRCAP, SREBF1, SREBF2, SRPK1, SSH1, ST7L, ST8SIA3, STAT2, STIMATE, STK10, STMN1, STX16,
STXBP1, SULT4A1, SUOX, SURF4, SWAP70, SYBU, SYN1, SYNGR2, TACC1, TADA2B, TAL1, TANC2, TAOK1, TAOK2, TATDN2, TBC1D13, TBC1D16, TBC1D24, TBCD, TCF3, TEAD1, TECPR2, TESK1, TET2, TFDP2,
TGFBRAP1, TGIF2, TGOLN2, THAP5, THRAP3, THSD4, TIMCC, TIMM17B, TJAP1, TLE1, TLE3, TM9SF4, TMEM121B, TMEM129, TMEM175, TMEM222, TMEM245, TMEM248, TMEM250, TMEM256, TMEM87A, TMOD3, TMSB4X, TMTC3, TNFRSF12A,
TNRC6A, TNRC6B, TNRC6C, TNS2, TOB2, TOMM20, TOMM6, TP53, TPM3, TRAF2, TRAF7, TRAM2, TRAPPC10, TRIB1, TRIM35, TSC1, TSPAN14, TSPYL4, TSR2, TTBK2, TTLL11, TTLL3, TTYH3, TUBA1B, TXNRD1,
UACA, UAP1L1, UBA1, UBA52, UBAC2, UBE2A, UBQLN4, UNC45A, UNKL, URGCP-MRPS24, USP22, USP24, USP39, USP46, VANGL1, VCL, VCPIP1, VEGFA, VHL, WARS2, WASF2, WBP1L, WDR33, WDR37, WDR6,
WIPF1, WIPF2, XPC, XPO5, YWHAE, YY1, Z83844.2, ZBTB4, ZBTB43, ZC3H12C, ZC3HAV1, ZCCHC24, ZDHHC18, ZDHHC20, ZDHHC21, ZFHX3, ZFHX4, ZFP91, ZFYVE27, ZKSCAN1, ZKSCAN8, ZMYND8, ZNF106, ZNF217, ZNF236,
ZNF384, ZNF391, ZNF445, ZNF469, ZNF496, ZNF516, ZNF652, ZNF664, ZNF704, ZNF770, ZSCAN25, ZSWIM6, ZYG11B
